paraneoplastic
Homo sapiens, Harmonizome dataset GeneRIF Biological Term Annotations

Set type: biological term
Association: gene-biological term associations from literature-supported statements describing functions of genes
Measurement: association by literature curation

Genes (27):
- A2ML1 (alpha-2-macroglobulin like 1)
- AQP4 (aquaporin 4)
- CACNA1A (calcium voltage-gated channel subunit alpha1 A)
- CDR2 (cerebellar degeneration related protein 2)
- CFAP36 (cilia and flagella associated protein 36)
- CGB3 (chorionic gonadotropin subunit beta 3)
- CTNNB1 (catenin beta 1)
- CXADR (CXADR cell adhesion molecule)
- DPYSL5 (dihydropyrimidinase like 5)
- DSG3 (desmoglein 3)
- ELAVL4 (ELAV like RNA binding protein 4)
- ERBB2 (erb-b2 receptor tyrosine kinase 2)
- EVPL (envoplakin)
- HLA-DRB1 (major histocompatibility complex, class II, DR beta 1)
- HMGCR (3-hydroxy-3-methylglutaryl-CoA reductase)
- HRAS (HRas proto-oncogene, GTPase)
- KLHL7 (kelch like family member 7)
- LDLR (low density lipoprotein receptor)
- MMP3 (matrix metallopeptidase 3)
- MST1R (macrophage stimulating 1 receptor)
- PNMA3 (PNMA family member 3)
- PPL (periplakin)
- PRDX3 (peroxiredoxin 3)
- RECK (reversion inducing cysteine rich protein with kazal motifs)
- SOX1 (SRY-box transcription factor 1)
- TP53 (tumor protein p53)
- VEGFA (vascular endothelial growth factor A)
